# voltage-gated potassium channel activity involved in bundle of His cell action potential repolarization

Organism: Homo sapiens
Source: Gene Ontology annotations
Aspect: molecular function
Evidence codes: IMP mutant phenotype

Enables the transmembrane transfer of a potassium ion by a voltage-gated channel through the plasma membrane of a bundle of His cell contributing to the repolarization phase of an action potential. A voltage-gated channel is a channel whose open state is dependent on the voltage across the membrane in which it is embedded.

Genes annotated directly (1):
- KCNA5 (potassium voltage-gated channel subfamily A member 5): enables, IMP PMID:23264583

Identifier: GO:0086087
Parent terms: is a voltage-gated potassium channel activity involved in cardiac muscle cell action potential repolarization
